Organism: Homo sapiens
Source: miEAA, GO Annotations indirect mature

microRNAs (2):
hsa-miR-1229-3p, hsa-miR-127-5p

microRNA set: insulin receptor recycling (GO:0038020)
